microRNA set: regulation of non-motile cilium assembly (GO:1902855)
Species: Mus musculus
Database: miEAA, GO Annotations indirect mature

microRNAs (1):
- mmu-miR-223-3p
